# BIOCARTA_PLC_PATHWAY

Organism: Homo sapiens
Source: MSigDB C2, Enrichment Map gene sets

Genes (7):
PIK3CA, PIK3R1, PLCB1, PLCG1, PRKCA, PRKCB, VAV1
